Gene set: NCI-H1693
Species: Homo sapiens
Database: Enrichr library DepMap CRISPR GeneDependency CellLines 2023
Set type: genes whose CRISPR knockout reduces the fitness of a cancer cell line
Resource: https://depmap.org/

Genes (211):
NME2, PC, PLG, WDR48, USP1, MYO1H, EDC4, MARK2, CNOT9, RNF123, RPE65, KIF14, ZNF273, KLF5, ITGB1, TBC1D23, CSDE1, BECN1, WAC, UBA6, ZC3H3, STRIP1, C1QTNF4, IHO1, VPS53,
CRYGC, RASA4, HSD17B4, CNOT2, SEPHS2, ARMC10, NXT1, LAMTOR4, ARHGAP12, VCL, BRD7, PDZK1, NUP188, OR1E2, THRAP3, GSDMA, MED10, ZNF91, WWTR1, UTP14A, XRCC2, JCAD, STAMBP, CACNB3, HNRNPR,
BRMS1, RFK, PSMG1, OR4C46, COG7, PEX6, SPIC, PDK2, PSMD9, CTDNEP1, MON2, ARID2, PEX1, ZC3H13, NAA35, CYP2A13, ZFC3H1, NFKBIE, BRCA1, ILK, BET1, PEX5, NUP58, COASY, CRYGD,
DUXA, KRTAP10-9, COG2, CAMLG, CA5A, GZMH, AQP7, GOLGA6L6, BAMBI, VCF2, PCNP, RIPK3, C1D, TEAD3, CNOT7, KIFBP, SLC3A2, RCC1L, MAP1LC3B, SPAG5, CDC42SE1, GJA3, BAP1, LENG8, FAF2,
VPS52, KRABD5, C9orf78, ATP7A, GOLGA8N, BRCA2, VPS54, SLC39A10, NFE2L3, COG6, CYB561D2, JAZF1, WDR26, CNN2, EPC1, PDGFRA, CFDP1, HAPLN4, CUL2, MKRN1, SCYL1, YAP1, FUBP1, CEP131, KRTCAP2,
LENG1, COIL, TSSK4, OR4D9, NAA30, XPR1, RBM10, LGALS9B, GSDMB, JTB, COG5, TMSB10, C17orf58, AGAP2, RRAGA, EIPR1, OR7G2, KMT2D, TWF1, FERMT2, SNRPA, LDB1, UBE2D2, EFR3A, DIAPH3,
DIPK1A, EEFSEC, PRUNE1, IDH3A, ITGAV, FBXO42, GOLGA1, INHBE, PCNX3, CAND1, CWC25, WAPL, PXN, PIK3R4, RELA, SUGP2, PTAR1, OR4K1, FLII, NSMCE2, ZRANB2, IMPDH2, SMS, TMEM209, COG4,
PSTK, ACOX1, SEPSECS, SRRM2, RASGRP2, ACSL3, THAP5, RANBP1, PARD6B, RAB6A, CIT, DPPA5, DDN, TRMT10C, HJV, KRTAP5-1, SFTA2, SSBP3, ZNF593, PTK2, ZNF658, UNC50, STARD7, SPTSSA, TLN1,
SLC25A41, ARHGEF7, USP18, PEX26, GOLGA8R, RNF40, SMARCA2, GMNN, ZBTB12, NSMCE4A, GPAT2
